GO term: tRNA pseudouridine(31) synthase activity
Species: Drosophila melanogaster
Database: Gene Ontology annotations
Description: Catalysis of the reaction: uridine(31) in tRNA = pseudouridine(31) in tRNA.
Identifier: GO:0160152
Parent terms: is a tRNA pseudouridine synthase activity
Aspect: molecular function
Evidence codes: IEA electronic annotation

Genes annotated directly (2):
- RluA-1 (RluA pseudouridine synthase 1): enables, IEA
- RluA-2 (RluA pseudouridine synthase 2): enables, IEA
